Gene list: Lung-alveolar fibroblast
Species: Homo sapiens
Database: Harmonizome dataset Tabula Sapiens Gene-Cell Associations
Description: alveolar fibroblast from lung associated with CL_4028004 (Tabula Sapiens)
Set type: cell type
Association: gene-cell type associations by differential expression of gene across cell types
Measurement: gene expression by RNA-seq

Genes (100):
ADAMTS8 PLEKHH2 CLEC3A TBX4 TCF21 CCBE1 COL6A6 NKD2 CA3 PIEZO2 CYTL1 A2M CCDC102B CACNA1D PTGDS SCN7A NKD1 SMIM41 CHIT1 GDF10 IGSF10 LTBP4 RARRES2 CHAD C1QTNF7
TRPC6 PCDH11X LSAMP FGFR4 GPM6B SCUBE1 FOXF2 PDLIM3 AOC3 SPON1 INMT DKK3 RGCC ABCA10 NR2F1 CES1 OMG TTN PRPS2 LCNL1 PTGIR CFH TMEM108 TPM1 FBLN1
HACD1 ABCA3 PEBP4 ACAN S1PR2 ITGA8 NREP NEFH FN1 EMILIN1 RGS3 MAMDC2 LRRN3 COL11A2 SLIT2 NRL CACNB2 PPP1R12B ABI3BP TMEM38A KHK ROM1 PDE6A EHHADH AMY2B
MYLK3 BAMBI RAB11FIP3 ADAMTSL2 ACP5 RGN CUBN F2R CSTB SLC8A1 MYH10 MGARP GSTM3 TCAP CCDC80 KLK1 ABCA6 NAV1 COL13A1 TNNT2 MYH7B EFCC1 APOC1 ACTN2 GATM
